Organism: Macaca mulatta
Source: Gene Ontology annotations
Aspect: biological process
Evidence codes: IEA electronic annotation

Genes annotated directly (1):
- TST (thiosulfate sulfurtransferase): involved in, IEA

Further genes annotated to more specific terms (3):
F6SPM3, PNPT1, MRPL18

GO term: rRNA transport
The directed movement of rRNA, ribosomal ribonucleic acid, into, out of or within a cell, or between cells, by means of some agent such as a transporter or pore.
Identifier: GO:0051029
Parent terms: is a RNA transport
Child terms with annotated genes: rRNA import into mitochondrion (4)
